Relations of Homo sapiens BSDC1 in curated interaction databases, through Pathway Commons

BSDC1 interacts with ARL1 (BioGRID) [PMID 35844135]; ATG16L1 (BioGRID) [PMID 37689310]; BICD2 (BioGRID) [PMID 28718761]; CAV1 (BioGRID) [PMID 34079125]; DYNC1LI1 (BioGRID) [PMID 28718761]; EBAG9 (BioGRID) [PMID 34079125]; ELOVL5 (BioGRID) [PMID 34079125]; EMP3 (IntAct) [PMID 30614533]; FHIP2A (IntAct) [PMID 34882091]; FHIP2B (IntAct) [PMID 34882091]; GABARAPL1 (IntAct/BioGRID) [PMID 32296183]; GABARAPL2 (IntAct/BioGRID) [PMID 32296183]; HNF1A (BIND) [PMID 14988562]; HNF4A (BIND) [PMID 14988562]; HNRNPH1 (BioGRID) [PMID 26760575]; HOOK3 (BioGRID) [PMID 28718761]; HOXA1 (IntAct/BioGRID) [PMID 21653829]; HRAS (IntAct) [PMID 30194290]; HSPA1A (BioGRID) [PMID 33961781]; HSPA1B (BioGRID) [PMID 33961781]; HSPA7 (BioGRID) [PMID 33961781]; KLC1 (BioGRID) [PMID 21915095]; KRAS (IntAct) [PMID 30194290]; MAPK8IP1 (IntAct) [PMID 21915095]; NRAS (IntAct/BioGRID) [PMID 30194290].
BSDC1 interacts with OTULINL (BioGRID) [PMID 31056421]; PHC2 (IntAct/BioGRID/HPRD) [PMID 16169070]; PLEKHM2 (IntAct) [PMID 21915095]; SERPINB13 (IntAct/BioGRID) [PMID 28514442, 33961781]; TMEM216 (IntAct/BioGRID) [PMID 26638075]; TRAPPC2L (IntAct/BioGRID) [PMID 32296183]; ZFPL1 (BioGRID) [PMID 34079125].